Organism: Homo sapiens
Source: miEAA, GO Annotations indirect mature

microRNAs (60):
- hsa-miR-124-3p
- hsa-miR-146a-5p
- hsa-miR-146b-5p
- hsa-miR-149-5p
- hsa-miR-185-5p
- hsa-miR-1908-5p
- hsa-miR-1911-3p
- hsa-miR-197-5p
- hsa-miR-25-5p
- hsa-miR-3132
- hsa-miR-3150b-3p
- hsa-miR-3170
- hsa-miR-342-5p
- hsa-miR-3529-5p
- hsa-miR-3614-5p
- hsa-miR-3692-5p
- hsa-miR-379-5p
- hsa-miR-4251
- hsa-miR-4253
- hsa-miR-4293
- hsa-miR-4306
- hsa-miR-4324
- hsa-miR-4325
- hsa-miR-4329
- hsa-miR-4436a
- hsa-miR-4466
- hsa-miR-4644
- hsa-miR-4664-5p
- hsa-miR-4730
- hsa-miR-4740-5p
- hsa-miR-4773
- hsa-miR-4784
- hsa-miR-5000-3p
- hsa-miR-5090
- hsa-miR-5188
- hsa-miR-5572
- hsa-miR-5580-5p
- hsa-miR-5739
- hsa-miR-589-5p
- hsa-miR-6502-3p
- hsa-miR-663a
- hsa-miR-6731-5p
- hsa-miR-6737-5p
- hsa-miR-675-5p
- hsa-miR-6758-5p
- hsa-miR-6760-5p
- hsa-miR-6775-5p
- hsa-miR-6786-3p
- hsa-miR-6787-5p
- hsa-miR-6812-5p
- hsa-miR-6819-5p
- hsa-miR-6850-5p
- hsa-miR-6855-5p
- hsa-miR-6856-5p
- hsa-miR-6857-3p
- hsa-miR-6862-5p
- hsa-miR-6881-5p
- hsa-miR-7153-5p
- hsa-miR-744-5p
- hsa-miR-8085

microRNA set: sulfur oxidation (GO:0019417)
